Smad3 (SMAD family member 3) (part 3 of 4)
Mus musculus, TFLink, small- and large-scale evidence

Targets, continued:
Mief1, Mief2, Mien1, Mier1, Mier2, Mier3, Mif, Mif4gd, Miga1, Miga2, Milr1, Mims1, Mims2, Minar1, Mindy1, Mindy2, Mindy3, Mindy4, Mink1, Mios, Mipep, Mipol1, Mis12, Mis18a, Mis18bp1,
Misfa, Misp, Misp3, Mitd1, Mix23, Mixl1, Mki67, Mkks, Mkln1, Mknk1, Mknk2, Mkrn1, Mkrn2, Mkrn3, Mks1, Mkx, Mlc1, Mlec, Mlf1, Mlf2, Mlh1, Mlh3, Mlkl, Mllt1, Mllt10,
Mllt11, Mllt3, Mllt6, Mlst8, Mlx, Mlxip, Mlxipl, Mlycd, Mmaa, Mmab, Mmachc, Mmadhc, Mmd, Mme, Mmel1, Mmgt1, Mmgt2, Mmp11, Mmp12, Mmp13, Mmp14, Mmp15, Mmp16, Mmp17, Mmp19,
Mmp2, Mmp23, Mmp25, Mmp27, Mmp28, Mmp8, Mmp9, Mmrn2, Mms19, Mms22l, Mmut, Mn1, Mnat1, Mnd1, Mndal, Mnmip1, Mns1, Mnt, Mnx1, Moap1, Mob1a, Mob1b, Mob2, Mob3a, Mob3c,
Mob4, Mobp, Mocos, Mocs1, Mocs2, Mocs3, Mogat1, Mogs, Mok, Mon1a, Mon1b, Mon2, Morc1, Morc2a, Morc2b, Morc3, Morf4l1, Morf4l2, Morn1, Morn2, Morn4, Morn5, Mosmo, Mospd1, Mospd2,
Mospd3, Mov10, Moxd1, Mpc1, Mpc2, Mpdu1, Mpdz, Mpeg1, Mpg, Mphosph10, Mphosph6, Mphosph8, Mphosph9, Mpi, Mplkip, Mpnd, Mpp1, Mpp2, Mpp3, Mpp7, Mpped2, Mprip, Mpst, Mpv17, Mpv17l,
Mpv17l2, Mpz, Mpzl1, Mpzl2, Mpzl3, Mr1, Mrap2, Mras, Mrc1, Mrc2, Mre11a, Mreg, Mrfap1, Mrgbp, Mrgpre, Mrgprh, Mri1, Mrm1, Mrm2, Mrm3, Mrnip, Mro, Mroh1, Mroh2a, Mroh8,
Mrpl1, Mrpl10, Mrpl11, Mrpl12, Mrpl13, Mrpl14, Mrpl15, Mrpl16, Mrpl17, Mrpl18, Mrpl19, Mrpl2, Mrpl20, Mrpl21, Mrpl22, Mrpl23, Mrpl24, Mrpl27, Mrpl28, Mrpl3, Mrpl30, Mrpl32, Mrpl33, Mrpl34, Mrpl35,
Mrpl36, Mrpl37, Mrpl38, Mrpl39, Mrpl4, Mrpl40, Mrpl41, Mrpl42, Mrpl43, Mrpl44, Mrpl45, Mrpl46, Mrpl47, Mrpl48, Mrpl49, Mrpl50, Mrpl51, Mrpl52, Mrpl53, Mrpl54, Mrpl55, Mrpl57, Mrpl58, Mrpl9, Mrps10,
Mrps11, Mrps12, Mrps14, Mrps15, Mrps16, Mrps17, Mrps18a, Mrps18b, Mrps18c, Mrps2, Mrps21, Mrps22, Mrps23, Mrps24, Mrps25, Mrps26, Mrps27, Mrps28, Mrps30, Mrps31, Mrps33, Mrps34, Mrps35, Mrps5, Mrps6,
Mrps7, Mrps9, Mrrf, Mrs2, Mrtfa, Mrtfb, Mrto4, Ms4a1, Ms4a4a, Ms4a4c, Ms4a6b, Ms4a6c, Ms4a6d, Ms4a7, Msantd1, Msantd2, Msantd3, Msc, Msh2, Msh3, Msh4, Msh5, Msh6, Msi1, Msi2,
Msl1, Msl2, Msl3, Msl3l2, Msmo1, Msn, Msr1, Msrb1, Msrb2, Msrb3, Mst1r, Msto1, Msx1, Mt-Cyb, Mt1, Mt2, Mta2, Mta3, Mtap, Mtarc1, Mtarc2, Mtbp, Mtch1, Mtch2, Mtcl1,
Mtcl2, Mtcl3, Mtco1, Mtcp1, Mtdh, Mterf1a, Mterf1b, Mterf2, Mterf3, Mterf4, Mtf1, Mtf2, Mtfmt, Mtfr1, Mtfr1l, Mtfr2, Mtg1, Mtg2, Mthfd1, Mthfd1l, Mthfd2, Mthfd2l, Mthfr, Mthfsd, Mthfsl,
Mtif2, Mtif3, Mtln, Mtm1, Mtmr1, Mtmr10, Mtmr11, Mtmr12, Mtmr14, Mtmr2, Mtmr3, Mtmr4, Mtmr6, Mtmr7, Mtmr9, Mtnap1, Mtnd1, Mtnd2, Mtnd5, Mtnd6, Mtnr1a, Mto1, Mtor, Mtpap, Mtpn,
Mtr, Mtres1, Mtrex, Mtrf1l, Mtrr, Mtss1, Mtss2, Mttp, Mturn, Mtus1, Mtus2, Mtx1, Mtx2, Mtx3, Muc1, Muc5b, Mul1, Mus81, Mustn1, Mutyh, Mvb12a, Mvb12b, Mvd, Mvk, Mvp,
Mx2, Mxd1, Mxd3, Mxd4, Mxi1, Mxra7, Mxra8, Myadm, Myadml2, Myb, Mybbp1a, Mybl2, Mybpc2, Mybph, Myc, Mycbp, Mycbp2, Mycl, Mycn, Myd88, Mydgf, Myef2, Myg1, Myh10, Myh11,
Myh14, Myh7b, Myh8, Myh9, Myl12a, Myl12b, Myl2, Myl3, Myl4, Myl6, Myl6b, Myl9, Mylip, Mylk, Mylk3, Mylpf, Mymx, Mynn, Myo10, Myo15a, Myo15b, Myo18a, Myo19, Myo1b, Myo1c,
Myo1d, Myo1e, Myo1f, Myo1g, Myo1h, Myo3a, Myo5a, Myo5c, Myo6, Myo7a, Myo9a, Myo9b, Myocd, Myom3, Myorg, Myoz3, Mypop, Myrf, Mysm1, Myt1, Myt1l, Myzap, Mzf1, Mzt1, Mzt2,
N4bp1, N4bp2, N4bp2l1, N4bp2l2, N4bp3, Naa10, Naa11, Naa12, Naa15, Naa16, Naa20, Naa25, Naa30, Naa35, Naa38, Naa40, Naa50, Naa60, Naa80, Naaa, Nab1, Nab2, Nabp1, Nabp2, Nacad,
Nacc1, Nacc2, Nadk, Nadk2, Nadsyn1, Nae1, Naf1, Naga, Nagk, Naglu, Nagpa, Naip2, Naip5, Naip6, Nampt, Nanog, Nanos1, Nanos3, Nanp, Nans, Nap1l1, Nap1l4, Napa, Napb, Napepld,
Napg, Naprt, Narf, Nars1, Nars2, Nasp, Nat10, Nat14, Nat8f1, Nat9, Natd1, Nav1, Nav2, Nav3, Naxd, Naxe, Nbas, Nbea, Nbeal1, Nbeal2, Nbl1, Nbn, Nbr1, Ncald, Ncam1,
Ncan, Ncapd2, Ncapg, Ncapg2, Ncaph, Ncaph2, Ncbp1, Ncbp2, Ncbp2as2, Ncbp3, Nccrp1, Ncdn, Nceh1, Ncf1, Ncf2, Ncf4, Nck1, Nck2, Nckap1, Nckap1l, Nckap5, Nckap5l, Nckipsd, Ncln, Ncoa1,
Ncoa2, Ncoa4, Ncoa5, Ncoa6, Ncoa7, Ncor2, Ncs1, Ncstn, Ndc1, Ndc80, Nde1, Ndel1, Ndfip1, Ndfip2, Ndn, Ndnf, Ndor1, Ndrg1, Ndrg2, Ndrg3, Ndrg4, Ndufa10, Ndufa11, Ndufa12, Ndufa13,
Ndufa2, Ndufa3, Ndufa5, Ndufa6, Ndufa7, Ndufa8, Ndufa9, Ndufab1, Ndufaf1, Ndufaf2, Ndufaf3, Ndufaf4, Ndufaf5, Ndufaf6, Ndufaf7, Ndufaf8, Ndufb10, Ndufb11, Ndufb2, Ndufb3, Ndufb4, Ndufb5, Ndufb6, Ndufb7, Ndufb8,
Ndufb9, Ndufc1, Ndufc2, Ndufs1, Ndufs2, Ndufs3, Ndufs4, Ndufs5, Ndufs6, Ndufs7, Ndufs8, Ndufv1, Ndufv2, Ndufv3, Nebl, Necab2, Necab3, Necap1, Necap2, Nectin1, Nectin2, Nectin3, Nedd1, Nedd4, Nedd4l,
Nedd8, Nedd9, Negr1, Neil1, Neil2, Neil3, Nek1, Nek11, Nek2, Nek3, Nek4, Nek5, Nek6, Nek7, Nek8, Nek9, Nelfa, Nelfb, Nelfcd, Nelfe, Nell1, Nemf, Nemp1, Nemp2, Nes,
Net1, Neto1, Neu1, Neu2, Neu3, Neurl1a, Neurl2, Neurl3, Neurl4, Neurod1, Neurod4, Neurog1, Neurog3, Nexn, Nf1, Nf2, Nfam1, Nfasc, Nfat5, Nfatc2, Nfatc2ip, Nfatc3, Nfe2l1, Nfe2l2, Nfe2l3,
Nfia, Nfib, Nfic, Nfil3, Nfix, Nfkb1, Nfkb2, Nfkbia, Nfkbib, Nfkbid, Nfkbie, Nfkbil1, Nfkbiz, Nfrkb, Nfs1, Nfu1, Nfx1, Nfxl1, Nfya, Nfyb, Nfyc, Ngb, Ngdn, Ngef, Ngly1,
Ngrn, Nhej1, Nherf1, Nherf2, Nhlrc1, Nhlrc2, Nhlrc3, Nhp2, Nhs, Nhsl1, Nhsl2, Niban1, Niban2, Niban3, Nicn1, Nicol1, Nid2, Nif3l1, Nifk, Nim1k, Nin, Ninj1, Ninj2, Ninl, Nip7,
Nipa1, Nipa2, Nipal1, Nipal3, Nipbl, Nipsnap1, Nipsnap2, Nipsnap3b, Nisch, Nit1, Nit2, Nkain1, Nkain3, Nkain4, Nkap, Nkapd1, Nkapl, Nkd1, Nkd2, Nkiras1, Nkiras2, Nkrf, Nktr, Nkx2-2, Nkx2-5,
Nkx3-1, Nkx6-1, Nkx6-2, Nle1, Nlgn1, Nlgn2, Nlgn3, Nlk, Nln, Nlrc3, Nlrc4, Nlrp1a, Nlrp1b, Nlrp3, Nlrp6, Nlrx1, Nmbr, Nmd3, Nme1, Nme2, Nme3, Nme4, Nme5, Nme6, Nme7,
Nmi, Nmnat1, Nmnat2, Nmnat3, Nmral1, Nmrk1, Nmt1, Nmt2, Nnat, Nnmt, Nnt, Noa1, Noazfp, Nob1, Noc2l, Noc3l, Noc4l, Noct, Nod1, Nod2, Nol10, Nol11, Nol12, Nol3, Nol4,
Nol4l, Nol6, Nol7, Nol8, Nol9, Nolc1, Nom1, Nomo1, Nono, Nop10, Nop14, Nop16, Nop2, Nop53, Nop56, Nop58, Nop9, Nopchap1, Nos1, Nos1ap, Nos2, Nosip, Nostrin, Notch1, Notch3,
Notch4, Noto, Notum, Nova1, Nova2, Nox4, Noxa1, Noxo1, Npas1, Npat, Npb, Npc1, Npc2, Npcd, Npdc1, Npepl1, Npepps, Npffr2, Nphp1, Nphp3, Nphp4, Nphs1, Npl, Nploc4, Npm1,
Npm3, Npnt, Npr1, Npr2, Npr3, Nprl2, Nprl3, Nptn, Nptx1, Nptx2, Nptxr, Npy, Npy4r, Npy5r, Nqo1, Nqo2, Nr0b1, Nr0b2, Nr1d1, Nr1d2, Nr1h2, Nr1h3, Nr1i3, Nr2c1, Nr2c2,
Nr2c2ap, Nr2e1, Nr2f1, Nr2f2, Nr2f6, Nr3c2, Nr4a1, Nr4a2, Nr4a3, Nr5a1, Nr5a2, Nr6a1, Nradd, Nrarp, Nras, Nrbf2, Nrbp1, Nrbp2, Nrdc, Nrde2, Nrep, Nrf1, Nrg2, Nrg3, Nrg4,
Nrgn, Nrip1, Nrip3, Nrm, Nrn1, Nrn1l, Nrp1, Nrp2, Nrros, Nrsn1, Nrtn, Nrxn1, Nrxn2, Nrxn3, Nsa2, Nsd1, Nsd3, Nsdhl, Nsf, Nsfl1c, Nsg1, Nsg2, Nsl1, Nsmaf, Nsmce1,
Nsmce2, Nsmce3, Nsmce4a, Nsmf, Nsrp1, Nsun2, Nsun3, Nsun4, Nsun5, Nsun6, Nsun7, Nt5c, Nt5c2, Nt5c3, Nt5c3b, Nt5dc1, Nt5dc3, Nt5e, Nt5m, Ntan1, Ntaq1, Ntf3, Ntf5, Nthl1, Ntm,
Ntmt1, Ntn1, Ntn3, Ntng2, Ntpcr, Ntrk2, Ntrk3, Nuak1, Nuak2, Nub1, Nubp1, Nubp2, Nubpl, Nucb1, Nucb2, Nucks1, Nucleolin, Nudc, Nudcd1, Nudcd2, Nudcd3, Nudt1, Nudt13, Nudt16, Nudt16l1,
Nudt17, Nudt18, Nudt19, Nudt2, Nudt21, Nudt22, Nudt3, Nudt4, Nudt5, Nudt6, Nudt7, Nudt8, Nudt9, Nuf2, Nufip1, Nufip2, Nuggc, Numa1, Numb, Numbl, Nup107, Nup133, Nup153, Nup155, Nup188,
Nup205, Nup210, Nup214, Nup35, Nup37, Nup42, Nup43, Nup50, Nup54, Nup58, Nup85, Nup88, Nup93, Nupr1, Nupr2, Nus1, Nusap1, Nutf2, Nvl, Nwd1, Nxf1, Nxn, Nxnl2, Nxpe3, Nxpe5,
Nxph3, Nxt1, Nxt2, Nyap1, Nynrin, Oacyl, Oaf, Oard1, Oas1g, Oas2, Oas3, Oasl1, Oasl2, Oat, Oaz1, Oaz2, Obi1, Obsl1, Ocel1, Ociad1, Ocln, Ocrl, Odad1, Odad3, Odad4,
Odc1, Odf2, Odf2l, Odr4, Ofd1, Oga, Ogdh, Ogdhl, Ogfod1, Ogfod2, Ogfr, Ogfrl1, Ogg1, Ogt, Oip5, Oit3, Ola1, Olfm1, Olfm3, Olfml2b, Olfml3, Olig2, Olig3, Olr1, Oma1,
Omd, Omg, Onecut1, Onecut2, Onecut3, Opa1, Opa3, Opcml, Ophn1, Oplah, Opn1sw, Opn3, Oprd1, Oprm1, Optc, Optn, Or10aa1, Or10aa3, Or10ad1, Or14c45, Or1l4b, Or2j6, Or4f54, Or51r1, Or52z13,
Or5d41, Or5m13b, Or5p70, Or5p80, Or5v1, Or8b3b, Orai1, Orai2, Orai3, Orc1, Orc2, Orc3, Orc4, Orc5, Orc6, Orm1, Ormdl1, Ormdl2, Ormdl3, Os9, Osbp, Osbp2, Osbpl10, Osbpl11, Osbpl1a,
Osbpl2, Osbpl3, Osbpl5, Osbpl6, Osbpl7, Osbpl8, Osbpl9, Oscp1, Oser1, Osgep, Osgepl1, Osgin1, Osgin2, Osm, Osmr, Osr2, Ost4, Ostc, Ostf1, Ostm1, Otc, Otoa, Otof, Otop1, Otub1,
Otub2, Otud1, Otud3, Otud4, Otud5, Otud6b, Otud7a, Otud7b, Otulin, Otulinl, Otx1, Ovca2, Ovol2, Oxa1l, Oxct1, Oxct2b, Oxld1, Oxnad1, Oxr1, Oxsm, Oxsr1, P2rx1, P2rx2, P2rx3, P2rx4,
P2rx6, P2rx7, P2ry1, P2ry10b, P2ry12, P2ry13, P2ry14, P2ry2, P2ry6, P3h1, P3h3, P3h4, P4ha1, P4ha2, P4hb, P4htm, Pa2g4, Pabir1, Pabir2, Pabpc1, Pabpc4, Pabpc4l, Pabpn1, Pacc1, Pacrg,
Pacrgl, Pacs1, Pacs2, Pacsin2, Paf1, Pafah1b1, Pafah1b2, Pafah1b3, Pafah2, Pag1, Pagr1a, Pagr1b, Paics, Paip1, Paip2, Paip2b, Pak1, Pak1ip1, Pak2, Pak4, Pak5, Pakap, Palb2, Pald1, Palld,
Palm, Palm3, Pals1, Pals2, Pam, Pam16, Pan2, Pan3, Pank1, Pank2, Pank3, Pank4, Panx1, Paox, Papln, Papola, Papolb, Papolg, Papss1, Paqr3, Paqr4, Paqr5, Paqr6, Paqr7, Paqr8,
Pard3, Pard3b, Pard6a, Pard6b, Pard6g, Parg, Park7, Parl, Parm1, Parn, Parp10, Parp11, Parp12, Parp16, Parp2, Parp3, Parp4, Parp6, Parp8, Parp9, Parpbp, Pars2, Parva, Parvb, Parvg,
Pask, Pate10, Pate2, Patj, Patl1, Patl2, Patz1, Pawr, Pax1, Pax2, Pax5, Pax6, Pax9, Paxbp1, Paxip1, Paxx, Pbdc1, Pbk, Pbld1, Pbld2, Pbrm1, Pbx1, Pbx2, Pbx3, Pbx4,
Pbxip1, Pcbd1, Pcbd2, Pcbp1, Pcbp2, Pcbp3, Pcbp4, Pcca, Pccb, Pcdh1, Pcdh10, Pcdh12, Pcdh17, Pcdh18, Pcdh19, Pcdh7, Pcdh8, Pcdh9, Pcdhac1, Pcdhb16, Pcdhga7, Pcdhgc3, Pced1a, Pcf11, Pcgf1,
Pcgf2, Pcgf3, Pcgf5, Pcgf6, Pcid2, Pcif1, Pck2, Pclaf, Pclo, Pcm1, Pcmt1, Pcmtd1, Pcmtd2, Pcna, Pcnp, Pcnt, Pcnx1, Pcnx3, Pcnx4, Pcolce, Pcolce2, Pcp2, Pcp4l1, Pcsk1n, Pcsk2,
Pcsk4, Pcsk5, Pcsk6, Pcsk7, Pcx, Pcyox1, Pcyox1l, Pcyt1a, Pcyt1b, Pcyt2, Pdap1, Pdcd10, Pdcd11, Pdcd2, Pdcd2l, Pdcd4, Pdcd5, Pdcd6, Pdcd6ip, Pdcd7, Pdcl, Pdcl3, Pde10a, Pde11a, Pde12,
Pde1a, Pde1b, Pde2a, Pde4a, Pde4b, Pde4d, Pde4dip, Pde5a, Pde6d, Pde7a, Pde7b, Pde8a, Pde8b, Pde9a, Pdf, Pdgfa, Pdgfb, Pdgfc, Pdgfra, Pdgfrb, Pdha1, Pdhb, Pdhx, Pdia2, Pdia3,
Pdia4, Pdia5, Pdia6, Pdik1l, Pdk1, Pdk2, Pdk3, Pdk4, Pdlim1, Pdlim2, Pdlim3, Pdlim5, Pdlim7, Pdp1, Pdp2, Pdpk1, Pdpr, Pdrg1, Pds5a, Pds5b, Pdss1, Pdss2, Pdxdc1, Pdxk, Pdxp,
Pdyn, Pdzd11, Pdzd2, Pdzd7, Pdzd8, Pdzd9, Pdzk1, Pdzrn3, Pdzrn4, Pea15a, Peak1, Pear1, Pebp1, Pecam1, Pecr, Peds1, Peg10, Peg12, Peg3, Peli1, Peli2, Peli3, Pelo, Pelp1, Pemt,
Pepd, Per1, Per2, Per3, Perp, Pes1, Pet100, Pet117, Pex1, Pex10, Pex11a, Pex11b, Pex11g, Pex12, Pex13, Pex14, Pex16, Pex19, Pex26, Pex3, Pex5, Pex5l, Pex6, Pex7, Pf4,
Pfas, Pfdn1, Pfdn2, Pfdn4, Pfdn5, Pfdn6, Pfkfb1, Pfkfb2, Pfkfb3, Pfkfb4, Pfkl, Pfkm, Pfkp, Pfn1, Pfn2, Pfn3, Pfn4, Pgam1, Pgam2, Pgam5, Pgap1, Pgap2, Pgap3, Pgap4, Pgap6,
Pgbd1, Pgbd5, Pgd, Pgghg, Pggt1b, Pgk1, Pgls, Pgm1, Pgm2, Pgm2l1, Pgm3, Pgp, Pgpep1, Pgpep1l, Pgrmc1, Pgrmc2, Pgs1, Phactr1, Phactr2, Phactr3, Phactr4, Phax, Phb1, Phb2, Phc2,
Phc3, Pheta1, Pheta2, Phf1, Phf10, Phf11, Phf11a, Phf11b, Phf12, Phf13, Phf14, Phf19, Phf2, Phf20, Phf20l1, Phf21a, Phf21b, Phf23, Phf24, Phf3, Phf5a, Phf6, Phf7, Phf8, Phgdh,
Phip, Phka1, Phka2, Phkb, Phkg2, Phlda1, Phlda3, Phldb1, Phldb2, Phlpp1, Phlpp2, Phospho1, Phospho2, Phox2a, Phox2b, Phpt1, Phrf1, Phtf1, Phtf2, Phyh, Phyhd1, Phyhip, Phykpl, Pi16, Pi4k2a,
Pi4k2b, Pi4ka, Pi4kb, Pianp, Pias1, Pias2, Pias3, Pias4, Picalm, Pick1, Pid1, Pidd1, Pierce2, Piezo1, Piezo2, Pif1, Piga, Pigb, Pigc, Pigf, Pigg, Pigh, Pigk, Pigl, Pigm,
Pign, Pigo, Pigp, Pigq, Pigr, Pigs, Pigt, Pigu, Pigv, Pigw, Pigx, Pigyl, Pigz, Pih1d1, Pih1d2, Pik3c2a, Pik3c3, Pik3ca, Pik3cb, Pik3cd, Pik3cg, Pik3ip1, Pik3r1, Pik3r2, Pik3r3,
Pik3r4, Pik3r5, Pik3r6, Pikfyve, Pilra, Pilrb1, Pilrb2, Pim2, Pim3, Pimreg, Pin1, Pin4, Pink1, Pinlyp, Pinx1, Pip4k2a, Pip4k2b, Pip4k2c, Pip4p1, Pip4p2, Pip5k1a, Pip5k1b, Pip5k1c, Pip5kl1, Pipox,
Pir, Pira13, Pisd, Pithd1, Pitpna, Pitpnb, Pitpnc1, Pitpnm1, Pitpnm2, Pitpnm3, Pitrm1, Pitx1, Pitx2, Pitx3, Piwil2, Pja1, Pja2, Pjvk, Pkd1, Pkd1l1, Pkd2, Pkd2l2, Pkdcc, Pkia, Pkib,
Pkig, Pkm, Pkmyt1, Pkn1, Pkn2, Pkn3, Pknox1, Pknox2, Pkp1, Pkp2, Pkp4, Pla1a, Pla2g12a, Pla2g15, Pla2g2a, Pla2g2c, Pla2g4e, Pla2g5, Pla2g6, Pla2g7, Pla2r1, Plaa, Plaat3, Plaat5, Plag1,
Plagl1, Plagl2, Plat, Plau, Plaur, Plbd1, Plbd2, Plcb1, Plcb2, Plcb3, Plcb4, Plcd1, Plcd3, Plcd4, Plce1, Plcg1, Plcg2, Plch1, Plcl1, Plcl2, Plcxd1, Plcxd2, Pld1, Pld2, Pld3,
Pld6, Plec, Plek, Plek2, Plekha1, Plekha2, Plekha3, Plekha4, Plekha5, Plekha6, Plekha7, Plekha8, Plekhb1, Plekhb2, Plekhf1, Plekhf2, Plekhg1, Plekhg2, Plekhg3, Plekhg4, Plekhg5, Plekhh1, Plekhh2, Plekhh3, Plekhj1,
Plekhm1, Plekhm2, Plekhm3, Plekho1, Plekho2, Plgrkt, Plin1, Plin2, Plin3, Plin5, Plk1, Plk2, Plk3, Plk4, Pllp, Plod1, Plod2, Plod3, Plp2, Plpbp, Plpp1, Plpp2, Plpp3, Plpp5, Plpp6,
Plpp7, Plppr2, Plppr3, Plppr5, Plrg1, Pls1, Pls3, Plscr1, Plscr2, Plscr3, Pltp, Plxdc2, Plxna1, Plxna2, Plxna3, Plxna4, Plxnb1, Plxnb3, Plxnc1, Plxnd1, Pm20d1, Pm20d2, Pmaip1, Pmel, Pmepa1,
Pmf1, Pmis2, Pml, Pmm1, Pmm2, Pmp22, Pmpca, Pmpcb, Pms1, Pms2, Pmvk, Pnisr, Pnkd, Pnkp, Pnldc1, Pnliprp1, Pnma1, Pnma8a, Pnma8b, Pnn, Pno1, Pnp, Pnp2, Pnpla2, Pnpla3,
Pnpla6, Pnpla7, Pnpla8, Pnpo, Pnpt1, Pnrc1, Pnrc2, Poc1a, Poc1b, Poc5, Podn, Podnl1, Podxl, Podxl2, Pofut1, Pofut2, Pofut4, Pogk, Poglut1, Poglut2, Poglut3, Pogz, Pola2, Polb, Pold1,
Pold2, Pold3, Pold4, Poldip2, Poldip3, Pole, Pole2, Pole3, Pole4, Polg, Polg2, Polh, Poli, Polk, Poll, Polm, Poln, Polq, Polr1a, Polr1b, Polr1c, Polr1d, Polr1e, Polr1f, Polr1g,
Polr1h, Polr1has, Polr2a, Polr2b, Polr2c, Polr2d, Polr2e, Polr2f, Polr2g, Polr2h, Polr2i, Polr2j, Polr2k, Polr2l, Polr2m, Polr3a, Polr3b, Polr3c, Polr3d, Polr3e, Polr3f, Polr3g, Polr3gl, Polr3h, Polr3k,
Polrmt, Pom121, Pom121l2, Pomgnt1, Pomgnt2, Pomk, Pomp, Pomt1, Pomt2, Pon2, Pon3, Pop1, Pop4, Pop5, Pop7, Popdc1, Popdc2, Popdc3, Por, Porcn, Pot1a, Pou2af3, Pou2f1, Pou2f2, Pou3f2,
Pou3f3, Pou3f4, Pou4f1, Pou4f2, Pou6f1, Ppa1, Ppa2, Ppan, Ppara, Ppard, Pparg, Ppargc1a, Ppargc1b, Ppat, Ppcdc, Ppcs, Ppdpf, Ppfia1, Ppfia3, Ppfia4, Ppfibp1, Ppfibp2, Pphln1, Ppia, Ppib,
Ppic, Ppid, Ppie, Ppif, Ppig, Ppih, Ppil1, Ppil2, Ppil3, Ppil4, Ppil6, Ppip5k1, Ppip5k2, Ppl, Ppm1a, Ppm1b, Ppm1d, Ppm1f, Ppm1g, Ppm1h, Ppm1j, Ppm1k, Ppm1l, Ppm1m, Ppme1,
Ppox, Ppp1ca, Ppp1cb, Ppp1cc, Ppp1r10, Ppp1r11, Ppp1r12a, Ppp1r12b, Ppp1r12c, Ppp1r13b, Ppp1r13l, Ppp1r14a, Ppp1r14b, Ppp1r15a, Ppp1r15b, Ppp1r16a, Ppp1r16b, Ppp1r18, Ppp1r1a, Ppp1r1b, Ppp1r2, Ppp1r21, Ppp1r26, Ppp1r35, Ppp1r36,
Ppp1r36dn, Ppp1r37, Ppp1r3b, Ppp1r3c, Ppp1r3d, Ppp1r3e, Ppp1r3f, Ppp1r42, Ppp1r7, Ppp1r8, Ppp1r9a, Ppp1r9b, Ppp2ca, Ppp2cb, Ppp2r1a, Ppp2r1b, Ppp2r2a, Ppp2r2b, Ppp2r2d, Ppp2r3a, Ppp2r3c, Ppp2r3d, Ppp2r5a, Ppp2r5b, Ppp2r5d,
Ppp2r5e, Ppp3ca, Ppp3cb, Ppp3cc, Ppp3r1, Ppp4c, Ppp4r1, Ppp4r2, Ppp4r3a, Ppp4r3b, Ppp4r4, Ppp5c, Ppp6c, Ppp6r1, Ppp6r3, Pprc1, Ppt1, Ppt2, Pptc7, Ppwd1, Pqbp1, Pradc1, Praf2, Prag1, Pram1,
Pramel12, Prc1, Prcc, Prcp, Prdm1, Prdm10, Prdm11, Prdm14, Prdm15, Prdm16, Prdm2, Prdm4, Prdm5, Prdm6, Prdm9, Prdx1, Prdx2, Prdx3, Prdx4, Prdx5, Prdx6, Preb, Prelid1, Prelid2, Prelid3a,
Prelid3b, Prep, Prepl, Prex1, Prickle1, Prickle2, Prickle4, Prim1, Prim2, Prima1, Primpol, Prkaa1, Prkaa2, Prkab1, Prkab2, Prkaca, Prkacb, Prkag1, Prkag2, Prkag3, Prkar1a, Prkar1b, Prkar2a, Prkar2b, Prkca,
Prkcb, Prkcd, Prkce, Prkch, Prkci, Prkcq, Prkcsh, Prkcz, Prkd1, Prkd2, Prkd3, Prkdc, Prkg1, Prkg2, Prkn, Prkra, Prkrip1, Prkx, Prl6a1, Prl8a6, Prm2, Prmt2, Prmt3, Prmt5, Prmt6,
Prmt7, Prmt8, Prmt9, Prn, Prnp, Prob1, Proca1, Procr, Prodh, Prokr1, Prom2, Prorp, Prorsd1, Pros1, Proser1, Proser2, Proser3, Prox1, Prox2, Prpf18, Prpf19, Prpf3, Prpf31, Prpf38a, Prpf38b,
Prpf39, Prpf4, Prpf40a, Prpf40b, Prpf4b, Prpf6, Prpf8, Prps1, Prps1l3, Prps2, Prpsap1, Prpsap2, Prr11, Prr12, Prr13, Prr14, Prr14l, Prr15l, Prr18, Prr19, Prr23a1, Prr23a3, Prr3, Prr33, Prr5,
Prr7, Prrc1, Prrc2a, Prrc2b, Prrc2c, Prrg1, Prrg2, Prrg3, Prrt2, Prrt3, Prrx1, Prss23, Prss27, Prss32, Prss36, Prss38, Prss43, Prss46, Prss48, Prss50, Prss53, Prtn3, Prune1, Prune2, Prx,
Prxl2a, Prxl2b, Prxl2c, Psap, Psat1, Psca, Psd, Psd3, Psd4, Psen1, Psen2, Psenen, Psip1, Pskh1, Psma1, Psma2, Psma3, Psma4, Psma5, Psma6, Psma7, Psma8, Psmb1, Psmb2, Psmb3,
Psmb4, Psmb5, Psmb6, Psmb7, Psmb8, Psmb9, Psmc1, Psmc2, Psmc3, Psmc3ip, Psmc4, Psmc5, Psmc6, Psmd1, Psmd10, Psmd11, Psmd12, Psmd13, Psmd14, Psmd2, Psmd3, Psmd4, Psmd5, Psmd6, Psmd7,
Psmd8, Psmd9, Psme1, Psme2, Psme3, Psme3ip1, Psme4, Psmf1, Psmg1, Psmg2, Psmg3, Psmg4, Pspc1, Psph, Psrc1, Pstk, Pstpip1, Pstpip2, Ptafr, Ptbp1, Ptbp2, Ptbp3, Ptcd1, Ptcd2, Ptcd3,
Ptch1, Ptch2, Ptchd4, Ptdss1, Ptdss2, Pten, Pter, Ptgds, Ptger1, Ptger2, Ptger3, Ptger4, Ptges, Ptges2, Ptges3, Ptges3l, Ptgis, Ptgr2, Ptgr3, Ptgs1, Ptgs2, Pth1r, Ptk2, Ptk2b, Ptk7,
Ptma, Ptms, Ptn, Ptov1, Ptp4a1, Ptp4a2, Ptp4a3, Ptpa, Ptpdc1, Ptpn1, Ptpn11, Ptpn12, Ptpn13, Ptpn14, Ptpn18, Ptpn2, Ptpn20, Ptpn21, Ptpn22, Ptpn23, Ptpn3, Ptpn4, Ptpn6, Ptpn7, Ptpn9,
Ptpra, Ptprb, Ptprc, Ptprcap, Ptprd, Ptpre, Ptprf, Ptprg, Ptprj, Ptprk, Ptprm, Ptprn, Ptprn2, Ptpro, Ptprr, Ptprs, Ptpru, Ptprz1, Ptrh1, Ptrh2, Ptrhd1, Pts, Pttg1, Pttg1ip, Ptx3,
Puf60, Pum1, Pum2, Pum3, Pura, Purb, Purg, Pus1, Pus10, Pus3, Pus7, Pus7l, Pusl1, Pvalb, Pvr, Pwp1, Pwp2, Pwwp2a, Pwwp2b, Pwwp3a, Pwwp3b, Pxdc1, Pxdn, Pxk, Pxmp2,
Pxmp4, Pxn, Pxylp1, Pycr1, Pycr2, Pycr3, Pygb, Pygl, Pygm, Pygo1, Pygo2, Pym1, Pyroxd1, Pyroxd2, Pyurf, Pyy, Qars1, Qdpr, Qki, Qng1, Qpctl, Qprt, Qrfp, Qrich1, Qrsl1,
Qser1, Qsox1, Qsox2, Qtgal, Qtman, Qtrt1, Qtrt2, R3hcc1, R3hcc1l, R3hdm1, R3hdm2, R3hdm4, Rab10, Rab11a, Rab11b, Rab11fip1, Rab11fip2, Rab11fip3, Rab11fip4, Rab11fip5, Rab12, Rab13, Rab14, Rab15, Rab17,
Rab18, Rab1a, Rab1b, Rab20, Rab21, Rab22a, Rab23, Rab24, Rab25, Rab26, Rab27a, Rab28, Rab29, Rab2a, Rab2b, Rab30, Rab31, Rab32, Rab33b, Rab34, Rab35, Rab36, Rab37, Rab39a, Rab3a,
Rab3b, Rab3c, Rab3d, Rab3gap1, Rab3gap2, Rab3il1, Rab3ip, Rab40b, Rab40c, Rab43, Rab4a, Rab4b, Rab5a, Rab5b, Rab5c, Rab5if, Rab6a, Rab6b, Rab7, Rab7b, Rab8a, Rab8b, Rab9, Rabac1, Rabep1,
Rabep2, Rabepk, Rabgap1, Rabgap1l, Rabgef1, Rabggta, Rabggtb, Rabif, Rabl2, Rabl3, Rabl6, Rac1, Rac2, Rac3, Racgap1, Rack1, Rad1, Rad17, Rad18, Rad21, Rad23a, Rad23b, Rad50, Rad51, Rad51ap1,
Rad51ap2, Rad51b, Rad51c, Rad51d, Rad52, Rad54b, Rad54l, Rad54l2, Rad9a, Rad9b, Radil, Radx, Rae1, Raet1e, Raf1, Rag1, Rai1, Rai14, Rala, Ralb, Ralbp1, Ralgapa1, Ralgapa2, Ralgapb, Ralgds,
Ralgps1, Ralgps2, Raly, Ramac, Ramacl, Ramp2, Ramp3, Ran, Ranbp1, Ranbp10, Ranbp2, Ranbp3, Ranbp3l, Ranbp6, Ranbp9, Rangap1, Rangrf, Rap1a, Rap1b, Rap1gap, Rap1gds1, Rap2a, Rap2c, Rapgef1, Rapgef2,
Rapgef3, Rapgef4, Rapgef6, Rapgefl1, Raph1, Rapsn, Rara, Rarb, Rarg, Rars1, Rars2, Rasa1, Rasa2, Rasa3, Rasa4, Rasal1, Rasal2, Rasal3, Rasd1, Rasd2, Rasgef1a, Rasgef1b, Rasgrf2, Rasgrp1, Rasgrp2,
Rasgrp3, Rasgrp4, Rasl10a, Rasl10b, Rasl11a, Rasl11b, Rasl2-9, Rassf1, Rassf10, Rassf2, Rassf3, Rassf4, Rassf5, Rassf6, Rassf7, Raver1, Raver2, Rax, Rb1, Rb1cc1, Rbak, Rbbp4, Rbbp5, Rbbp6, Rbbp7,
Rbbp8, Rbbp8nl, Rbbp9, Rbck1, Rbfa, Rbfox1, Rbfox2, Rbfox3, Rbis, Rbks, Rbl1, Rbl2, Rbm10, Rbm12, Rbm12b1, Rbm12b2, Rbm14, Rbm15, Rbm15b, Rbm17, Rbm18, Rbm19, Rbm20, Rbm22, Rbm24,
Rbm25, Rbm26, Rbm27, Rbm3, Rbm33, Rbm34, Rbm38, Rbm39, Rbm4, Rbm42, Rbm43, Rbm44, Rbm45, Rbm46, Rbm47, Rbm48, Rbm4b, Rbm5, Rbm6, Rbm7, Rbm8a, Rbms1, Rbms2, Rbms3, Rbmx,
Rbmx2, Rbmxl1, Rbmxl2, Rbpj, Rbpms, Rbpms2, Rbsn, Rbx1, Rc3h1, Rc3h2, Rcan1, Rcan2, Rcan3, Rcbtb1, Rcbtb2, Rcc1, Rcc1l, Rcc2, Rccd1, Rce1, Rchy1, Rcl1, Rcn1, Rcn2, Rcn3,
Rcor1, Rcor2, Rcor3, Rcsd1, Rd3, Rdh10, Rdh11, Rdh12, Rdh13, Rdh14, Rdh5, Rdm1, Rdx, Rec8, Reck, Recql, Recql4, Recql5, Reep1, Reep2, Reep4, Reep5, Reep6, Rela, Relb,
Relch, Rell1, Rell2, Reln, Relt, Rem1, Rem2, Renbp, Repin1, Reps1, Reps2, Rer1, Rere, Rerg, Resf1, Rest, Ret, Retreg1, Retreg2, Retreg3, Retsat, Rev1, Rev3l, Rex1bd, Rexo1,
Rexo2, Rexo4, Rexo5, Rfc1, Rfc2, Rfc3, Rfc4, Rfc5, Rfesd, Rffl, Rfk, Rflna, Rflnb, Rfng, Rft1, Rftn1, Rfwd3, Rfx1, Rfx2, Rfx3, Rfx4, Rfx5, Rfx7, Rfxank, Rfxap,
Rgcc, Rgl1, Rgl2, Rgl3, Rgma, Rgmb, Rgp1, Rgs1, Rgs10, Rgs12, Rgs14, Rgs16, Rgs17, Rgs18, Rgs19, Rgs2, Rgs20, Rgs22, Rgs3, Rgs4, Rgs7bp, Rgs9, Rgs9bp, Rhbdd1, Rhbdd2,
Rhbdd3, Rhbdf1, Rhbdf2, Rhbdl1, Rhbdl2, Rhbdl3, Rhcg, Rheb, Rhebl1, Rhno1, Rhoa, Rhob, Rhobtb1, Rhobtb2, Rhobtb3, Rhoc, Rhod, Rhof, Rhog, Rhoh, Rhoj, Rhoq, Rhot1, Rhot2, Rhou,
Rhov, Rhpn1, Rhpn2, Ribc1, Ribc2, Ric1, Ric3, Ric8a, Ric8b, Rictor, Rida, Rif1, Rigi, Riiad1, Rilp, Rilpl1, Rilpl2, Rimbp2, Rimkla, Rimklb, Rims2, Rims3, Rin1, Rin2, Rin3,
Ring1, Rint1, Riok1, Riok2, Riok3, Riox1, Riox2, Ripk1, Ripk2, Ripk4, Ripor1, Ripor2, Ripply1, Ripply2, Rit1, Rita1, Rlbp1, Rlf, Rlim, Rln1, Rmc1, Rmdn1, Rmdn3, Rmi1, Rmi2,
Rmnd1, Rmnd5a, Rmnd5b, Rmp64, Rnase10, Rnase4, Rnase6, Rnaseh1, Rnaseh2a, Rnaseh2b, Rnaseh2c, Rnasek, Rnasel, Rnaset2a, Rnaset2b, Rnd1, Rnd2, Rnd3, Rnf10, Rnf103, Rnf11, Rnf111, Rnf113a2, Rnf114, Rnf115,
Rnf121, Rnf122, Rnf123, Rnf125, Rnf126, Rnf128, Rnf13, Rnf130, Rnf135, Rnf138, Rnf139, Rnf14, Rnf141, Rnf144a, Rnf144b, Rnf145, Rnf146, Rnf149, Rnf150, Rnf151, Rnf157, Rnf166, Rnf167, Rnf168, Rnf169,
Rnf17, Rnf170, Rnf181, Rnf182, Rnf183, Rnf185, Rnf187, Rnf19a, Rnf19b, Rnf2, Rnf20, Rnf207, Rnf213, Rnf214, Rnf215, Rnf216, Rnf217, Rnf220, Rnf225, Rnf227, Rnf24, Rnf25, Rnf26, Rnf31, Rnf32,
Rnf34, Rnf38, Rnf4, Rnf40, Rnf41, Rnf44, Rnf5, Rnf6, Rnf7, Rnf7l, Rnf8, Rnft1, Rnft2, Rngtt, Rnh1, Rnmt, Rnpc3, Rnpep, Rnpepl1, Rnps1, Ro60, Robo1, Robo2, Rock1, Rock2,
Rogdi, Rom1, Romo1, Ropn1, Ropn1l, Ror1, Ror2, Rora, Rorc, Rp2, Rp9, Rpa1, Rpa3, Rpain, Rpap1, Rpap2, Rpap3, Rpe, Rpf1, Rpf2, Rpgrip1, Rpgrip1l, Rph3a, Rpia, Rpl10,
Rpl10a, Rpl11, Rpl12, Rpl13, Rpl13a, Rpl14, Rpl15, Rpl17, Rpl18, Rpl18a, Rpl19, Rpl21, Rpl22, Rpl22l1, Rpl23, Rpl23a, Rpl24, Rpl26, Rpl27, Rpl27a, Rpl28, Rpl29, Rpl3, Rpl30, Rpl31,
Rpl32, Rpl34, Rpl35, Rpl35a, Rpl36, Rpl36a, Rpl37, Rpl37a, Rpl38, Rpl39, Rpl39l, Rpl3l, Rpl4, Rpl41, Rpl5, Rpl6, Rpl7, Rpl7a, Rpl7l1, Rpl8, Rpl9, Rplp0, Rplp1, Rplp2, Rpn1,
Rpn2, Rpp14, Rpp21, Rpp25l, Rpp30, Rpp38, Rpp40, Rprd1a, Rprd1b, Rprd2, Rprm, Rps10, Rps11, Rps12, Rps13, Rps14, Rps15, Rps15a, Rps16, Rps17, Rps18, Rps19, Rps19bp1, Rps2, Rps20,
Rps21, Rps23, Rps23rg1, Rps24, Rps25, Rps26, Rps27, Rps27a, Rps27l, Rps28, Rps29, Rps3, Rps3a1, Rps4x, Rps5, Rps6, Rps6ka1, Rps6ka2, Rps6ka3, Rps6ka4, Rps6ka5, Rps6kb1, Rps6kb2, Rps6kc1, Rps7,
Rps8, Rps9, Rpsa, Rptor, Rpusd1, Rpusd2, Rpusd3, Rpusd4, Rrad, Rraga, Rragb, Rragc, Rras, Rras2, Rrbp1, Rreb1, Rrm1, Rrm2, Rrm2b, Rrn3, Rrp1, Rrp12, Rrp15, Rrp1b, Rrp36,
Rrp7a, Rrp8, Rrp9, Rrs1, Rsad1, Rsad2, Rsbn1, Rsbn1l, Rsf1, Rskr, Rsl1, Rsl1d1, Rsl24d1, Rsph1, Rsph14, Rsph3a, Rsph3b, Rsph4a, Rsph6a, Rsph9, Rspo1, Rspo4, Rspry1, Rsrc1, Rsrc2,
Rsrp1, Rsu1, Rtca, Rtcb, Rtel1, Rtf1, Rtf2, Rtkn, Rtkn2, Rtl5, Rtl6, Rtl8b, Rtn2, Rtn3, Rtn4, Rtn4ip1, Rtn4rl1, Rtn4rl2, Rtp4, Rtraf, Rubcn, Rubcnl, Rufy1, Rufy2, Rufy3,
Rufy4, Rundc1, Rundc3a, Rundc3b, Runx1t1, Runx2, Rusc1, Rusc2, Rusf1, Ruvbl1, Ruvbl2, Rwdd1, Rwdd2a, Rwdd2b, Rwdd3, Rwdd4a, Rxfp4, Rxra, Rxrb, Rxrg, Rxylt1, Rybp, Ryk, Ryr2, Ryr3,
S100a1, S100a10, S100a11, S100a13, S100a16, S100a2, S100a3, S100a4, S100a6, S100a8, S100b, S100pbp, S1pr2, S1pr3, Saa3, Saal1, Sac3d1, Sack1b, Sack1d, Sack1e, Sack1f, Sacm1l, Sacs, Sae1, Safb,
Safb2, Sag, Sall2, Sall3, Sall4, Samd1, Samd10, Samd12, Samd14, Samd15, Samd4, Samd5, Samd8, Samd9l, Samhd1, Samm50, Samsn1, Samtor, Sanbr, Sap25, Sap30, Sap30bp, Sap30l, Sapcd2, Sar1a,
Sar1b, Saraf, Sardh, Sarm1, Sarnp, Sars1, Sars2, Sart1, Sart3, Sash1, Sash3, Sass6, Sat1, Sat2, Satb1, Satb2, Sav1, Saxo2, Saxo6, Saysd1, Sbds, Sbf1, Sbf2, Sbk1, Sbk2,
Sbk3, Sbno1, Sbno2, Sbp, Sc5d, Scaf1, Scaf11, Scaf4, Scaf8, Scai, Scamp2, Scamp3, Scamp4, Scamp5, Scap, Scara3, Scara5, Scarb1, Scarb2, Scarf1, Sccpdh, Scd1, Scd4, Scel, Scfd1,
Scfd2, Scg2, Scg3, Scg5, Scgb1c1, Schip1, Scimp, Sclt1, Scly, Scmh1, Scml4, Scn1b, Scn2a, Scn3b, Scn4a, Scn5a, Scn8a, Scn9a, Scnm1, Scnn1a, Sco1, Sco2, Scoc, Scp2, Scpep1,
Scrg1, Scrib, Scrn1, Scrn2, Scrn3, Scrt1, Scrt2, Scube1, Scx, Scyl1, Scyl2, Scyl3, Sdad1, Sdc1, Sdc2, Sdc3, Sdc4, Sdcbp, Sdcbp2, Sdccag8, Sde2, Sdf2, Sdf2l1, Sdf4, Sdha,
Sdhaf2, Sdhaf3, Sdhaf4, Sdhb, Sdhc, Sdhd, Sdk1, Sdk2, Sdr42e1, Sec11a, Sec11c, Sec13, Sec14l1, Sec14l2, Sec14l5, Sec16a, Sec22a, Sec22b, Sec22c, Sec23a, Sec23b, Sec23ip, Sec24a, Sec24b, Sec24c,
Sec24d, Sec31a, Sec31b, Sec61a1, Sec61a2, Sec61b, Sec61g, Sec62, Sec63, Secisbp2, Secisbp2l, Seh1l, Sel1l, Sel1l3, Selenbp1, Selenof, Selenoh, Selenoi, Selenok, Selenom, Selenon, Selenoo, Selenop, Selenos, Selenot,
Selenov, Selenow, Selp, Selplg, Sem1, Sema3a, Sema3b, Sema3c, Sema3d, Sema3e, Sema3f, Sema3g, Sema4a, Sema4b, Sema4c, Sema4d, Sema5a, Sema5b, Sema6a, Sema6b, Sema6c, Sema6d, Sema7a, Senp1, Senp2,
Senp3, Senp5, Senp6, Senp7, Senp8, Sephs1, Sephs2, Sepsecs, Septin1, Septin10, Septin11, Septin2, Septin4, Septin5, Septin7, Septin8, Septin9, Serac1, Serbp1, Serf2, Sergef, Serhl, Serinc1, Serinc3, Serinc4,
Serinc5, Serp1, Serpina3f, Serpina3g, Serpina3i, Serpinb12, Serpinb1a, Serpinb1c, Serpinb5, Serpinb6a, Serpinb6b, Serpinb6c, Serpinb8, Serpinb9, Serpine1, Serpine2, Serpinf1, Serpinf2, Serping1, Serpinh1, Serpini1, Sertad1, Sertad2, Sertad3, Sertad4
